Organism: Homo sapiens
Source: miEAA, miRPathDB WikiPathways mature

microRNAs (113):
- hsa-miR-450a-2-3p
- hsa-miR-378c
- hsa-miR-199a-5p
- hsa-miR-6883-3p
- hsa-miR-378d
- hsa-miR-34c-5p
- hsa-miR-6834-5p
- hsa-miR-574-3p
- hsa-miR-605-5p
- hsa-miR-3690
- hsa-miR-5692b
- hsa-miR-28-5p
- hsa-miR-3134
- hsa-miR-370-3p
- hsa-miR-5572
- hsa-miR-6838-5p
- hsa-miR-518c-3p
- hsa-miR-138-5p
- hsa-miR-2054
- hsa-miR-5692c
- hsa-miR-15a-5p
- hsa-miR-148a-3p
- hsa-miR-9-3p
- hsa-miR-22-3p
- hsa-miR-142-5p
- hsa-miR-518f-3p
- hsa-miR-184
- hsa-miR-3162-3p
- hsa-miR-155-5p
- hsa-miR-139-5p
- hsa-miR-214-3p
- hsa-miR-378b
- hsa-miR-378a-3p
- hsa-miR-188-5p
- hsa-miR-378e
- hsa-miR-132-3p
- hsa-miR-585-3p
- hsa-miR-497-5p
- hsa-miR-181a-5p
- hsa-miR-185-5p
- hsa-miR-4761-5p
- hsa-miR-668-3p
- hsa-miR-425-5p
- hsa-miR-5590-3p
- hsa-miR-449a
- hsa-miR-1268b
- hsa-miR-27a-3p
- hsa-miR-1268a
- hsa-miR-29b-3p
- hsa-miR-7-5p
- hsa-miR-642b-5p
- hsa-miR-125b-5p
- hsa-miR-1231
- hsa-miR-5000-5p
- hsa-miR-195-5p
- hsa-miR-34a-5p
- hsa-miR-143-3p
- hsa-miR-378f
- hsa-miR-1178-3p
- hsa-miR-203a-5p
- hsa-miR-518a-3p
- hsa-miR-21-5p
- hsa-miR-133b
- hsa-miR-378h
- hsa-miR-6503-3p
- hsa-miR-518d-3p
- hsa-miR-200b-3p
- hsa-miR-2861
- hsa-miR-146a-5p
- hsa-miR-125b-1-3p
- hsa-miR-196b-5p
- hsa-miR-487b-3p
- hsa-miR-433-3p
- hsa-miR-92a-1-5p
- hsa-miR-4524b-5p
- hsa-miR-30a-3p
- hsa-miR-29a-3p
- hsa-miR-518b
- hsa-miR-503-5p
- hsa-miR-224-5p
- hsa-miR-145-5p
- hsa-miR-19a-3p
- hsa-miR-125a-5p
- hsa-miR-203a-3p
- hsa-miR-2110
- hsa-miR-101-5p
- hsa-miR-223-3p
- hsa-miR-135a-3p
- hsa-miR-200c-3p
- hsa-miR-8080
- hsa-miR-5089-3p
- hsa-miR-6857-5p
- hsa-miR-15b-5p
- hsa-miR-494-3p
- hsa-miR-196b-3p
- hsa-miR-200a-3p
- hsa-miR-424-5p
- hsa-miR-422a
- hsa-miR-887-3p
- hsa-miR-429
- hsa-miR-708-5p
- hsa-miR-625-3p
- hsa-miR-101-3p
- hsa-miR-892b
- hsa-miR-378i
- hsa-miR-4524a-5p
- hsa-miR-126-3p
- hsa-miR-146b-5p
- hsa-miR-633
- hsa-miR-6802-5p
- hsa-miR-499a-3p
- hsa-miR-6810-5p
- hsa-miR-451a

microRNA set: MAPK Signaling Pathway
